# retinitis pigmentosa 100

Organism: Rattus norvegicus
Source: Rat Genome Database disease ontology annotations
Evidence codes: ISO sequence orthology

A retinitis pigmentosa characterized by the onset of night blindness in childhood or young adulthood, followed by progressive visual field constriction and that has material basis in compound heterozygous mutation in the TBC1D32 gene on chromosome 6q22.

Genes annotated directly (1):
- Tbc1d32 (TBC1 domain family, member 32): ISO from OMIM; ISO from ClinVar PMID:28492532

Identifier: DOID:0061298
Synonyms: RP100; TBC1D32-RELATED DISORDER
Parent terms: is a autosomal recessive disease; is a retinitis pigmentosa
